sialic acid transport
Bos taurus, Gene Ontology annotations

The directed movement of sialic acid into, out of or within a cell, or between cells, by means of some agent such as a transporter or pore.

Identifier: GO:0015739
Parent terms: is a carboxylic acid transport
Aspect: biological process
Evidence codes: IBA biological aspect of ancestor

Genes annotated directly (1):
- SLC17A5 (solute carrier family 17 member 5): involved in, IBA
